dephospho-CoA kinase activity
Dictyostelium discoideum, Gene Ontology annotations

Catalysis of the reaction: 3'-dephospho-CoA + ATP = ADP + CoA + 2 H+.

Identifier: GO:0004140
Parent terms: is a kinase activity; is a phosphotransferase activity, alcohol group as acceptor
Aspect: molecular function
Evidence codes: IBA biological aspect of ancestor; IEA electronic annotation

Genes annotated directly (2):
- DDB_G0285525 (dephospho-CoA kinase): enables, IEA; IBA
- DDB_G0288465 (hypothetical protein): enables, IBA
